GO term: protein-glutamine gamma-glutamyltransferase activity
Species: Canis lupus familiaris
Database: Gene Ontology annotations
Description: Catalysis of the reaction: L-glutaminyl-[protein] + L-lysyl-[protein] = [protein]-L-lysyl-N(6)-5-L-glutamyl-[protein] + NH4+. This reaction is the formation of the N6-(L-isoglutamyl)-L-lysine isopeptide, resulting in cross-linking polypeptide chains; the gamma-carboxamide groups of peptidyl-glutamine residues act as acyl donors, and the 6-amino-groups of peptidyl-lysine residues act as acceptors, to give intra- and intermolecular N6-(5-glutamyl)lysine cross-links.
Identifier: GO:0003810
Synonyms: fibrinoligase activity; TGase activity; transglutaminase activity
Parent terms: is a aminoacyltransferase activity; is a catalytic activity, acting on a protein
Aspect: molecular function
Evidence codes: IBA biological aspect of ancestor; IEA electronic annotation; ISS sequence or structural similarity

Genes annotated directly (3):
- EPB42 (erythrocyte membrane protein band 4.2): enables, IEA
- TGM1 (transglutaminase 1): enables, IEA; IBA; ISS
- TGM3 (transglutaminase 3): enables, IEA

Genes annotated directly: enables, IEA; IBA (5):
TGM7, TGM6, TGM5, TGM2, F13A1
